NCK2 (Homo sapiens): relations recorded in curated interaction databases

NCK2 interacts with ABI1 (IntAct/BioGRID/HPRD) [PMID 11557983, 26186194, 28514442, 33961781]; ABI2 (IntAct/BioGRID/HPRD) [PMID 16189514, 25416956, 26186194, 26871637, 28514442, 29892012 and 2 more]; ABI3 (IntAct/BioGRID) [PMID 25416956, 32296183]; ABL2 (IntAct/BioGRID) [PMID 26186194, 28514442, 33961781]; ADIPOR2 (BioGRID) [PMID 33961781]; AFDN (IntAct/BioGRID) [PMID 26186194, 28514442, 33961781]; ANKRD55 (IntAct/BioGRID) [PMID 32296183]; ANKS1B (IntAct/BioGRID) [PMID 32296183]; ARAP1 (IntAct/BioGRID) [PMID 26186194, 28514442, 33961781]; ARHGAP32 (IntAct/BioGRID) [PMID 25416956]; ARHGAP39 (BioGRID) [PMID 33961781]; ARHGEF6 (IntAct/BioGRID) [PMID 26186194, 28514442, 33961781]; ARHGEF7 (IntAct/BioGRID) [PMID 26186194, 28514442, 33961781, 35271311]; ASAP1 (IntAct/BioGRID) [PMID 26186194, 28514442, 33961781]; ASAP2 (IntAct/BioGRID) [PMID 26186194, 28514442, 33961781]; ATG9A (BioGRID) [PMID 34369648]; ATN1 (IntAct/BioGRID/HPRD) [PMID 16713569]; AXIN1 (BioGRID/HPRD) [PMID 11557983]; AXL (BIND) [PMID 12470648]; BAIAP2 (IntAct/BioGRID) [PMID 26186194, 28514442, 33961781]; BCAR1 (IntAct/BioGRID) [PMID 32296183]; BCL11A (IntAct/BioGRID) [PMID 25416956, 32296183]; BLNK (BioGRID) [PMID 21822214]; BRK1 (IntAct/BioGRID) [PMID 26186194, 28514442, 33961781]; BTG1 (IntAct/BioGRID) [PMID 32296183].
NCK2 interacts with C4orf17 (IntAct/BioGRID) [PMID 32296183]; CAPN10 (HPRD) [PMID 16189514]; CASKIN2 (IntAct/BioGRID) [PMID 26186194, 28514442, 33961781]; CBARP (IntAct/BioGRID) [PMID 32296183]; CBL (IntAct/BioGRID) [PMID 24287595, 26186194, 28514442, 33961781]; CBLB (IntAct/BioGRID/HPRD) [PMID 16189514, 21516116, 25416956, 26186194, 26871637, 28514442 and 1 more]; CCDC120 (IntAct/BioGRID) [PMID 32296183]; CCDC33 (BioGRID) [PMID 25416956, 32296183]; CCDC6 (BioGRID) [PMID 32062451]; CD209 (BioGRID) [PMID 33961781]; CD3E (IntAct/BioGRID) [PMID 12110186, 17617578, 32296183]; CDC45 (BioGRID) [PMID 33961781]; CDH1 (BioGRID) [PMID 25468996]; CEP170 (IntAct/BioGRID) [PMID 26638075]; CEP19 (IntAct/BioGRID) [PMID 26638075]; CEP44 (IntAct/BioGRID) [PMID 26638075]; CHN1 (IntAct/BioGRID) [PMID 21516116, 25416956, 25910212, 31515488, 32296183]; CHN2 (IntAct/BioGRID) [PMID 32296183]; CIB1 (IntAct/BioGRID) [PMID 32296183]; CIPC (IntAct/BioGRID) [PMID 32296183]; CLEC17A (IntAct/BioGRID) [PMID 32296183]; CPNE5 (IntAct/BioGRID) [PMID 28514442]; CPSF6 (IntAct/BioGRID/HPRD) [PMID 16189514, 32296183]; CPSF7 (IntAct/BioGRID/HPRD) [PMID 16189514, 25416956, 32296183]; CUEDC1 (IntAct/BioGRID) [PMID 32296183].
NCK2 interacts with CXADR (BioGRID) [PMID 34079125]; CYFIP1 (IntAct/BioGRID) [PMID 26186194, 28514442, 33961781]; CYFIP2 (IntAct/BioGRID) [PMID 26186194, 28514442, 33961781]; DAB1 (BioGRID) [PMID 14517291]; DDR1 (IntAct/HPRD) [PMID 16337946, 22057045]; DEFB124 (IntAct/BioGRID) [PMID 32296183]; DISC1 (IntAct/BioGRID) [PMID 32296183]; DLGAP4 (IntAct/BioGRID) [PMID 32296183]; DNAAF4 (IntAct/BioGRID) [PMID 26186194, 28514442, 33961781]; DNM1 (BioGRID/HPRD) [PMID 11557983]; DOCK1 (IntAct/BioGRID/HPRD) [PMID 11240126]; DOK1 (IntAct/BioGRID/HPRD) [PMID 9737977, 26186194, 28514442, 33961781]; DOK2 (IntAct/BioGRID) [PMID 28514442, 33961781]; DRAP1 (IntAct/BioGRID) [PMID 25416956]; DTX3 (IntAct/BioGRID) [PMID 32296183]; DVL1 (BioGRID) [PMID 25416956]; EEF1G (IntAct/BioGRID/HPRD) [PMID 16169070]; EFHC2 (IntAct/BioGRID) [PMID 25416956]; EFNB1 (BioGRID/HPRD) [PMID 11557983]; EFNB2 (IntAct) [PMID 12606549, 15764601]; EFS (IntAct/BioGRID) [PMID 26871637, 31515488]; EGFR (IntAct/BioGRID/HPRD) [PMID 9737977, 9843575, 10026169, 22973453, 24658140, 25402006 and 1 more]; EIF3H (IntAct/BioGRID) [PMID 25416956, 32296183]; EPHA2 (IntAct/BioGRID) [PMID 35384245]; EPHA4 (BioGRID) [PMID 36736316].
NCK2 interacts with EPHA8 (IntAct/BioGRID) [PMID 35384245]; ERBB2 (IntAct/BioGRID) [PMID 16273093, 22973453]; ERBB3 (IntAct/BioGRID) [PMID 16273093, 22973453]; ERBB4 (BIND/IntAct/BioGRID/HPRD) [PMID 16729043, 22973453]; FAM124A (IntAct/BioGRID) [PMID 32296183]; FAM217B (IntAct/BioGRID) [PMID 26186194, 28514442, 33961781]; FAM47A (IntAct/BioGRID) [PMID 32296183]; FAM53C (IntAct/BioGRID) [PMID 25416956, 32296183]; FAM83A (IntAct/BioGRID) [PMID 32296183]; FAM83H (BioGRID) [PMID 26186194, 33961781]; FASLG (IntAct/BioGRID) [PMID 19807924, 32296183]; FBXL19 (IntAct/BioGRID) [PMID 32296183]; FCRL2 (IntAct/BioGRID) [PMID 25416956]; FGFR1 (BIND/BioGRID/HPRD) [PMID 15117958]; FGFR4 (IntAct/BioGRID) [PMID 35384245]; FOSB (IntAct/BioGRID) [PMID 32296183]; FXR2 (IntAct/BioGRID/HPRD) [PMID 16189514]; FYB1 (IntAct/BioGRID) [PMID 22074159, 25814554]; GAB1 (IntAct/BioGRID) [PMID 24728074]; GAREM1 (IntAct/BioGRID) [PMID 32296183]; GGN (IntAct/BioGRID) [PMID 32296183]; GIT1 (IntAct/BioGRID) [PMID 26186194, 28514442, 33961781]; GIT2 (IntAct/BioGRID) [PMID 26186194, 28514442, 33961781]; GJA1 (BioGRID) [PMID 34079125]; GRB2 (HPRD) [PMID 16729043].
NCK2 interacts with HNRNPK (IntAct/BioGRID/HPRD) [PMID 11557983, 16189514]; HNRNPL (BioGRID) [PMID 28611215]; HOMEZ (IntAct/BioGRID) [PMID 25416956, 32296183]; HOXA1 (IntAct/BioGRID) [PMID 32296183]; HOXB3 (IntAct) [PMID 12074588]; HOXC4 (IntAct/BioGRID) [PMID 25416956, 32296183]; HOXD8 (IntAct/BioGRID) [PMID 32296183]; HSF2BP (IntAct/BioGRID) [PMID 32296183]; IFITM3 (BioGRID) [PMID 34709727]; ILK (BioGRID/HPRD) [PMID 10022929]; INCA1 (IntAct/BioGRID) [PMID 32296183]; INTS2 (IntAct/BioGRID) [PMID 32296183]; IRS1 (BioGRID) [PMID 9843575]; ITGB1 (BIND) [PMID 15117958]; KCTD17 (IntAct/BioGRID) [PMID 32296183]; KHDRBS1 (BioGRID) [PMID 22745667]; KIAA0408 (IntAct/BioGRID) [PMID 32296183]; KIAA1217 (IntAct/BioGRID) [PMID 16189514]; KIT (IntAct/BioGRID) [PMID 24728074]; KLC2 (BioGRID) [PMID 33961781]; KLHL24 (IntAct/BioGRID) [PMID 32296183]; KLHL35 (IntAct/BioGRID) [PMID 32296183]; KPRP (IntAct/BioGRID) [PMID 32296183]; LCP2 (IntAct/BioGRID) [PMID 25416956, 26871637, 32296183]; LIMS1 (BIND/IntAct/BioGRID/HPRD) [PMID 9843575, 10022929, 10574708, 15721255].
NCK2 interacts with LNX1 (IntAct/BioGRID) [PMID 25416956]; LRFN4 (IntAct/BioGRID) [PMID 22677168, 28514442, 33961781]; LRRIQ3 (IntAct/BioGRID) [PMID 25416956, 26871637]; LZTR1 (IntAct/BioGRID) [PMID 26186194, 28514442, 33961781]; LZTS2 (IntAct/BioGRID) [PMID 25416956, 26871637]; MAGEA6 (IntAct/BioGRID) [PMID 25416956, 32296183]; MAP4K1 (BioGRID) [PMID 32640226]; MAP4K4 (BioGRID) [PMID 26186194, 32640226]; MASP1 (IntAct/BioGRID) [PMID 21900206]; MBD6 (IntAct/BioGRID) [PMID 32296183]; MBP (HPRD) [PMID 15784622]; MEOX2 (IntAct/BioGRID) [PMID 25416956, 26871637]; MET (IntAct/BioGRID) [PMID 24728074]; MIA3 (IntAct/BioGRID) [PMID 32296183]; MICAL1 (BioGRID) [PMID 33961781]; MINK1 (IntAct/BioGRID) [PMID 26186194, 28514442, 32640226, 33961781]; MNT (IntAct/BioGRID) [PMID 32296183]; MYPOP (IntAct/BioGRID) [PMID 32296183]; NCK1 (IntAct/BioGRID) [PMID 26186194, 28514442, 31980649, 33961781]; NCKAP1 (IntAct/BioGRID) [PMID 26186194, 28514442, 33961781]; NCKIPSD (IntAct/BioGRID/HPRD) [PMID 16189514, 28514442, 32296183, 33961781]; NELFA (IntAct/BioGRID) [PMID 32296183]; NET1 (IntAct/BioGRID) [PMID 32296183]; NFKBID (IntAct/BioGRID) [PMID 32296183]; NHS (BioGRID) [PMID 33961781].
NCK2 interacts with NHSL1 (IntAct/BioGRID) [PMID 26186194, 28514442, 33961781]; NHSL2 (IntAct/BioGRID) [PMID 26186194, 28514442, 32296183, 33961781]; NHSL3 (IntAct/BioGRID) [PMID 26186194, 28514442, 33961781]; NPAS2 (IntAct/BioGRID) [PMID 32296183]; NPHS1 (IntAct/HPRD) [PMID 16525419]; NR5A1 (IntAct/BioGRID) [PMID 25416956]; NTRK2 (BioGRID) [PMID 12074588]; NTRK3 (IntAct/BioGRID) [PMID 35384245]; NUTM2F (BioGRID) [PMID 32296183]; ONECUT3 (IntAct/BioGRID) [PMID 32296183]; PAK1 (IntAct/BioGRID/HPRD) [PMID 10026169, 11557983, 15784622, 23455922, 25416956, 26186194 and 7 more]; PAK2 (IntAct/BioGRID) [PMID 26186194, 28514442, 32296183, 33961781, 35271311]; PBX4 (IntAct/BioGRID) [PMID 32296183]; PCM1 (BioGRID) [PMID 32062451]; PDGFRB (IntAct/BioGRID) [PMID 9737977, 10026169, 11027258]; PEAK1 (IntAct/BioGRID) [PMID 26186194, 28514442, 33961781]; PFN1 (BioGRID) [PMID 34079125]; PHETA1 (IntAct/BioGRID) [PMID 32296183]; PIK3AP1 (IntAct/BioGRID) [PMID 21516116, 26186194, 28514442, 32296183, 33961781]; PKD1 (BioGRID) [PMID 20856870]; PKN2 (IntAct/BioGRID/HPRD) [PMID 10026169, 16752908]; PRDM6 (IntAct/BioGRID) [PMID 32296183]; PRR16 (IntAct/BioGRID) [PMID 32296183]; PRR20A (BioGRID) [PMID 25416956, 32296183]; PRR20B (BioGRID) [PMID 25416956, 32296183].
NCK2 interacts with PRR20C (IntAct/BioGRID) [PMID 25416956, 32296183]; PRR20D (IntAct/BioGRID) [PMID 25416956, 32296183]; PRR20E (BioGRID) [PMID 25416956, 32296183]; PRRC2A (IntAct/BioGRID) [PMID 26186194, 28514442, 33961781]; PSMD10 (IntAct/BioGRID) [PMID 24338975]; PTK2 (BioGRID/HPRD) [PMID 11950595]; PTPN12 (IntAct/BioGRID) [PMID 27880917]; PTPRA (BioGRID) [PMID 32062451]; PXN (BioGRID) [PMID 34079125]; RAC3 (BioGRID) [PMID 31871319]; RAPH1 (IntAct/BioGRID) [PMID 26186194, 28514442, 33961781]; RASSF7 (IntAct/BioGRID) [PMID 25416956, 26186194, 28514442, 31515488, 33961781]; RBBP8NL (IntAct/BioGRID) [PMID 32296183]; RBM26 (IntAct/BioGRID) [PMID 25416956]; REEP4 (IntAct/BioGRID) [PMID 32296183]; REL (IntAct/BioGRID) [PMID 25416956, 32296183]; RET (BioGRID) [PMID 32062451]; RHOU (IntAct/BioGRID) [PMID 15350535, 16752908, 18086875, 31871319]; RHOV (IntAct/BioGRID) [PMID 16752908, 31871319]; RTN4 (IntAct) [PMID 16752908]; SCML2 (IntAct/BioGRID) [PMID 32296183]; SCX (IntAct/BioGRID) [PMID 32296183]; SEMA6A (IntAct/BioGRID) [PMID 26186194, 28514442, 33961781]; SF1 (IntAct/BioGRID) [PMID 32296183]; SF3A2 (IntAct/BioGRID) [PMID 32296183].
NCK2 interacts with SF3B4 (IntAct/BioGRID/HPRD) [PMID 16189514, 25416956, 32296183]; SH3PXD2B (IntAct/BioGRID) [PMID 26186194, 28514442, 33961781]; SHB (IntAct/BioGRID) [PMID 26186194, 28514442, 33961781]; SHD (IntAct/BioGRID) [PMID 32296183]; SIK2 (BioGRID) [PMID 36736316]; SKAP2 (BioGRID) [PMID 29568343]; SLC25A5 (IntAct) [PMID 23322602]; SMARCB1 (IntAct/BioGRID) [PMID 27229929]; SNW1 (IntAct/BioGRID) [PMID 32296183]; SOCS7 (IntAct/BioGRID) [PMID 32296183, 33961781]; SORBS1 (BioGRID) [PMID 11557983]; SORBS2 (IntAct/BioGRID/HPRD) [PMID 15784622, 25416956]; SOS1 (BioGRID/HPRD) [PMID 10026169]; SPATA2L (IntAct/BioGRID) [PMID 32296183]; SPATC1L (IntAct/BioGRID) [PMID 32296183]; SPRY2 (IntAct/BioGRID) [PMID 25416956]; SRMS (IntAct/BioGRID) [PMID 32296183]; SRPK1 (IntAct/BioGRID) [PMID 23602568]; SRPK2 (IntAct/BioGRID) [PMID 23602568]; SSH3 (IntAct/BioGRID) [PMID 32296183]; SYNGAP1 (IntAct/BioGRID) [PMID 32296183]; SYNPO (BioGRID) [PMID 24287595]; TCF4 (IntAct/BioGRID) [PMID 25416956]; TCP10L (IntAct/BioGRID) [PMID 32296183]; TJP2 (BioGRID) [PMID 34079125].
NCK2 interacts with TMEM121 (IntAct/BioGRID) [PMID 32296183]; TNIK (IntAct/BioGRID) [PMID 26186194, 28514442, 32640226, 33961781]; TNIP2 (BioGRID) [PMID 27609421]; TNK2 (IntAct/BioGRID) [PMID 26186194, 28514442, 33961781, 36736316]; TNR (IntAct/BioGRID) [PMID 25416956]; TOP3B (BioGRID) [PMID 34709727, 35748872]; TRIM15 (BioGRID) [PMID 25450970]; TRIM27 (IntAct/BioGRID) [PMID 25416956, 32296183]; TRIM41 (IntAct/BioGRID) [PMID 25416956, 32296183]; TRIP6 (IntAct/BioGRID/HPRD) [PMID 16189514, 25416956, 31515488, 32296183]; TTC28 (IntAct/BioGRID) [PMID 26186194, 28514442, 33961781]; TXK (IntAct/BioGRID) [PMID 32296183]; UBC (IntAct/BioGRID) [PMID 18539162]; USP32 (IntAct/BioGRID) [PMID 32296183]; VARS2 (IntAct/BioGRID) [PMID 25416956, 32296183]; VASP (BioGRID) [PMID 34079125]; VPS37B (IntAct/BioGRID) [PMID 25416956, 32296183]; WAS (IntAct/BioGRID) [PMID 24287595, 25416956]; WASF1 (IntAct/BioGRID) [PMID 26186194, 28514442, 32296183, 33961781]; WASF2 (IntAct/BioGRID) [PMID 26186194, 28514442, 33961781]; WASF3 (IntAct/BioGRID) [PMID 26186194, 28514442, 33961781]; WASL (IntAct/BioGRID) [PMID 25416956, 26186194, 26871637, 28514442, 33961781]; WBP11 (IntAct/BioGRID/HPRD) [PMID 16189514]; WIPF1 (IntAct/BioGRID) [PMID 26186194, 28514442, 32296183, 33961781]; WIPF2 (IntAct/BioGRID/HPRD) [PMID 12213210, 26186194, 28514442, 33961781].
NCK2 interacts with WIPF3 (IntAct/BioGRID) [PMID 26186194, 28514442, 33961781]; YLPM1 (IntAct/BioGRID) [PMID 28514442, 33961781]; ZBTB12 (IntAct/BioGRID) [PMID 32296183]; ZBTB42 (IntAct/BioGRID) [PMID 32296183]; ZBTB7B (IntAct/BioGRID) [PMID 25416956, 32296183]; ZC2HC1A (IntAct/BioGRID) [PMID 32296183]; ZC2HC1B (IntAct/BioGRID) [PMID 32296183]; ZNF341 (IntAct/BioGRID) [PMID 32296183]; ZNF526 (IntAct/BioGRID) [PMID 32296183]; ZNF688 (IntAct/BioGRID) [PMID 32296183]; ZNF785 (BioGRID) [PMID 32296183].